Phenotype: enameloid
Species: Danio rerio
Database: ZFIN single-gene phenotypes, by affected structure or process
Description: A dentine-like hypermineralized substance that covers the zebrafish tooth tip.
Identifier: ZFA:0005142
Parent terms: is a anatomical entity; is a odontoid tissue; part of ceratobranchial 5 tooth
Aspect: zebrafish anatomy

Genes whose perturbation gives this phenotype (1):
- dlx3b (distal-less homeobox 3b): (calcium atom decreased amount) dlx3b<zf3269/zf3269> ZDB-PUB-200304-17; (mineral decreased amount) dlx3b<zf3269/zf3269> ZDB-PUB-200304-17; (phosphorus atom decreased amount) dlx3b<zf3269/zf3269> ZDB-PUB-200304-17
